Disease: Townes-Brocks syndrome
Species: Danio rerio
Database: Alliance of Genome Resources disease annotations
Description: A syndrome that is characterized by imperforate anus, dysplastic ears often associated with sensorineural and/or conductive hearing impairment, and thumb malformations.
Identifier: DOID:0050887
Synonyms: anal-ear-renal-radial malformation syndrome; deafness-imperforate anus-hypoplastic thumbs syndrome; imperforate anus-hand and foot anomalies syndrome; imperforate anus with hand, foot, and ear anomalies; REAR syndrome; renal-ear-anal-radial syndrome
Parent terms: is a autosomal dominant disease; is a sensorineural hearing loss; is a imperforate anus; is a syndrome; is a Multiple Abnormalities
Evidence codes: IEA electronic annotation

Associated genes (5):
- dact1 (dishevelled binding antagonist of beta catenin 1): implicated via orthology, IEA based on DACT1 (Hsa)
- sall1a (spalt-like transcription factor 1a): implicated via orthology, IEA based on SALL1 (Hsa), Sall1 (Mmu), salm (Dme), salr (Dme)
- sall1b (spalt-like transcription factor 1b): implicated via orthology, IEA based on SALL1 (Hsa), Sall1 (Mmu), salm (Dme)
- sall3a (spalt-like transcription factor 3a): implicated via orthology, IEA based on salm (Dme)
- sall4 (spalt-like transcription factor 4): implicated via orthology, IEA based on salm (Dme), salr (Dme)
